# Athabaskan brainstem dysgenesis syndrome

Organism: Homo sapiens
Source: Rat Genome Database disease ontology annotations
Evidence codes: EXP inferred from experiment; IAGP association of genotype and phenotype; ISS sequence or structural similarity

A brain disease that is characterized by brainstem dysgenesis, has material basis in homozygous mutations in the HOXA1 gene.

Genes annotated directly (1):
- HOXA1 (homeobox A1): EXP from CTD PMID:24239177; IAGP from ClinVar; IAGP from OMIM; 4 more

Identifier: DOID:0050682
Synonyms: ABDS; Athabaskan brainstem dysgenesis; HOXA1-RELATED CONDITION; HOXA1-RELATED DISORDER; HUMAN HOXA1 SYNDROMES; Navajo brainstem syndrome
Parent terms: is a autosomal recessive disease; is a sensorineural hearing loss; is a ocular motility disease; is a Nervous System Malformations; is a brain disease
